microRNA set: PXDN
Species: Homo sapiens
Database: miEAA, miRTarBase mature

microRNAs (27):
- hsa-miR-377-3p
- hsa-miR-192-5p
- hsa-miR-589-3p
- hsa-miR-342-3p
- hsa-miR-4685-3p
- hsa-miR-6749-3p
- hsa-miR-4780
- hsa-miR-4773
- hsa-miR-1-3p
- hsa-miR-9-5p
- hsa-miR-4670-3p
- hsa-miR-3912-3p
- hsa-miR-6780b-3p
- hsa-miR-660-3p
- hsa-miR-5193
- hsa-miR-4287
- hsa-miR-3670
- hsa-miR-532-3p
- hsa-miR-4268
- hsa-miR-188-3p
- hsa-miR-521
- hsa-miR-623
- hsa-miR-29a-3p
- hsa-miR-4279
- hsa-miR-324-5p
- hsa-miR-98-5p
- hsa-let-7b-5p
